site of polarized growth
Canis lupus familiaris, Gene Ontology annotations

Any part of a cell where non-isotropic growth takes place.

Identifier: GO:0030427
Parent terms: is a cellular anatomical structure
Child terms with annotated genes: growth cone (70); growing cell tip (1)
Aspect: cellular component
Evidence codes: IBA biological aspect of ancestor; IEA electronic annotation

Genes annotated directly (6):
- COTL1 (coactosin like F-actin binding protein 1): is active in, IBA | located in, IEA
- CTTN (cortactin): is active in, IBA | located in, IEA
- DBNL (drebrin like): located in, IEA
- FRY (FRY microtubule binding protein): located in, IEA
- FRYL (FRY like transcription coactivator): located in, IEA
- HCLS1 (hematopoietic cell-specific Lyn substrate 1): is active in, IBA | located in, IEA

Further genes annotated to more specific terms (71):
CD2AP, IGF2BP1, FLRT3, TOR1A, MAPK8IP3, LRRK2, GPM6A, COPG2, LAMP5, EPS8, TWF2, C9orf72, CDK5, WHRN, NDRG2, DVL1, KIF21B, RAC3, ABITRAM, FSCN3, TENM2, STMN2, FMR1, COPA, GAP43,
CYTH2, OTX2, FKBP15, EXOC4, MYO9A, DSCAM, CDK5R1, CIB3, HSP90AA1, INPP5J, ZFYVE27, PSEN1, SYAP1, TRPV2, EXOC8, GRM6, CIB2, DPYSL3, PALLD, EXOC3, COBL, DBN1, EXOC6, L1CAM, TAOK2,
MYH14, KIF21A, SHTN1, APP, APBB1, SETX, CBARP, EXOC7, ELAVL4, SCN11A, NGFR, NRSN1, SNCA, GSK3B, SIRT2, PTPRS, PCDHGB1, FSCN1, ZPR1, TUBB3, CIB1
